Organism: Homo sapiens
Source: Harmonizome dataset HMDB Metabolites of Enzymes
Set type: metabolite
Association: protein-metabolite associations by manual literature curation
Measurement: association by literature curation

Genes (34):
APOA1, APOA4, APOA5, APOB, APOC3, APOE, CD36, CEL, CES1, CETP, CPT1A, CPT1B, CPT2, DGAT1, DGAT2, LIPA, LIPC, LIPE, LIPF, LIPG, LPL, MGLL, MOGAT1, MOGAT2, MOGAT3,
MTTP, P4HB, PLB1, PNLIP, PNLIPRP1, PNLIPRP2, PNPLA3, PNPLA4, SLC27A1

Set: TG(20:4(5Z,8Z,11Z,14Z)/20:3n6/22:4(7Z,10Z,13Z,16Z))
Link: http://www.hmdb.ca/metabolites/HMDB54212
